exocytic vesicle
Arabidopsis thaliana, Gene Ontology annotations

A transport vesicle that mediates transport from an intracellular compartment to the plasma membrane, and fuses with the plasma membrane to release various cargo molecules, such as proteins or hormones, by exocytosis.

Identifier: GO:0070382
Synonyms: exocytic constitutive secretory pathway transport vesicle; exocytotic vesicle
Parent terms: is a transport vesicle; is a secretory vesicle
Aspect: cellular component
Evidence codes: IDA direct assay

Genes annotated directly (2):
- RABA4D (RAB GTPase homolog A4D): located in, IDA PMID:18591430
- REN1 (Rho GTPase activation protein (RhoGAP) with PH domain-containing protein): located in, IDA PMID:19108776
